Transcription factor: Kdm6a (lysine (K)-specific demethylase 6A) (part 1 of 4)
Species: Mus musculus
Database: TFLink, small- and large-scale evidence

Targets (12858):
Plch1, Vps36, Mbtps2, Srsf3, Cuedc2, Stkld1, Alpk1, Ids, Net1, Cyp2r1, Clasrp, Trim40, Mbd3, Atp6v0b, Nlgn2, Hip1, Tubgcp5, Uqcrq, Wnt9a, Plekha8, Myo1d, Wdr91, Ppp1r15b, Mtco2, Gm44503,
Prelid1, Dbr1, Col6a3, Ubap2, Pcbp1, Akap9, Pcyox1l, Lrr1, Cpap, Psmd1, Gtf3c5, Sec14l5, Zfp703, Grk4, St6gal1, Nop9, Chrdl1, Dna2, Keap1, Sertad2, Arfip1, Map7, Tnfaip8l2, Chchd6, Slc39a6,
Slf1, Hivep2, Nrp2, Epas1, Fance, Snx15, Etv5, Azin1, Pigh, Esrp1, Nek4, Xrcc6, Fkbp1a, Hnrnph2, Prnp, Alyref, Ccdc112, N4bp2, Rnf40, Mrpl47, Zfp593, Cd274, Zfp821, Vps13c, Tprg1l,
Sema6d, Ccdc33, Zfp87, Polr1c, Hnf1a, Zdhhc12, Clec4a1, Ube2o, Dtd2, B3gnt5, Mrrf, Ndufs4, Kat5, Rab30, Ube2m, Klhl11, Nt5c3, Hnrnph3, Slc41a1, Taf13, Mup20, Akr1b1, Zfp84, Tmem126b, Bhlhe40,
Exoc4, Uqcrc2, Haus4, Epha6, Bad, Gm10720, Smad7, Lhfpl6, Srd5a3, Slc22a15, Tsc22d4, Pkm, Babam2, Sgcb, Foxa3, Ngdn, Zfp830, Elovl6, M1ap, Ubr1, Adcy8, H2-Q6, Rhof, Psip1, Spata45,
Dtwd1, 2610021A01Rik, Slc29a1, Srsf10, Ciao2b, Ice1, Lrfn2, Ip6k3, Lsp1, Arpc3, Sav1, Fahd1, Psen1, Shroom3, Calm3, Il33, Slc30a6, Ftsj3, Slc15a5, Pomgnt2, Spout1, Cobl, Trim36, Lsm2, Ces2c,
Mest, Dock11, Snrpd2, Prkar2b, Enpp1, Rrp36, Unc119, Tmem102, Prdm2, Mbd4, Sdc3, Mnmip1, Pdha1, Cacna1d, Slc27a4, Frmpd1, Tspyl4, Pgbd1, Mrpl13, Sgtb, Fam107b, Srp14, Tmem140, Marveld2, Agps,
Ppp1r2, Surf2, Scnn1a, Kif11, Meaf6, Hpgd, Nt5dc1, Snrpg, Plcb3, Mlst8, Arl13b, Rnf19b, Atp2a2, Atp5po, Lrrc3, Suv39h1, Arid3c, Ppp1r3c, Ppef2, Septin9, Stard6, Pnrc1, Aplp2, Tbc1d7, Snapc5,
Rprd1a, Gpc3, Lif, Nr2f6, Tkfc, Ubr2, Zfp871, Slc35e1, Gpr20, Aadac, Zfp960, Aebp2, Nhsl2, Rnf168, Pola2, Emc3, Tapt1, Nop10, Marchf2, Sirt4, Dnhd1, Alkbh1, Ttc33, Tmem72, Prr29,
Cdc34, Glg1, Ipmk, Megf11, Rfc1, Naa40, Harbi1, Eral1, Ube2i, Ms4a13, Gbe1, Nfat5, Tmsb15l, Spire1, Pdhx, Ccdc85c, Prmt3, Cox8b, Zfp346, Idh3g, Ddrgk1, Tbc1d16, Ntn3, B4galt4, Ppp1r11,
Plekhg4, B9d1, Mxd1, Rtl6, Pgam1, Klhl7, Mettl16, Ccdc126, Rcor2, Ung, Gm42688, Poc5, Nsun5, Adnp2, Trpm3, Etv6, Armh3, Col4a1, Lpl, Pdzd7, Slc26a3, Rab14, Reg3b, Eif3h, Pdia5,
Capn13, Serinc3, Uvssa, Adh4, Gm21974, Pwp2, Slc39a5, Fgf2, P4ha3, Dexi, Higd2a, Chadl, Cln8, Poldip2, Clpx, Snx24, Gm28047, Acin1, Cdk13, Znrf2, Wdr70, Wfdc3, Ggt7, Nrxn2, Cdc42ep2,
Mapkap1, Lta4h, L3mbtl2, Smarcd3, Or6ae1, Csta2, Klb, Rpp25l, Pus7l, Arhgap8, Rab11fip1, Gm28557, B3glct, Ncln, Aasdhppt, Tbx4, Pcmtd2, Ifitm5, Ubc, Rbm12b1, Bcar1, Ttc32, Tnpo3, Slc31a1, Eif5a2,
Tbc1d4, Lrrcc1, Mettl9, Impdh1, Cdh4, Bag4, Herc1, Coxfa4l3, AA986860, Rrp7a, Scarb2, Deaf1, Mapre3, Tcam1, Uqcc2, Slc5a5, Slc7a5, Nup133, Aoah, Trim47, Tmem86a, Fus, Dcaf5, Smim24, Kcnh1,
Tmem138, Trim12c, AB124611, Galnt7, Auh, Zc3hav1l, Krt32, Acsl3, Eif2ak2, Eya1, Ticrr, Serpinb9c, Snx7, Mast1, Cep85l, Nsrp1, Bloc1s2, Clec2h, Arsk, Nol12, Insig1, Sltm, Bcl2l12, Ndufb4, Rida,
5730596B20Rik, Agpat5, Fam241b, Pgbd5, Hipk2, Uqcc3, Mpzl1, Zbtb7b, Tsen15, Psmd13, Thbs3, Cdhr4, Napb, Zfp57, Anp32a, Phf11a, Dnm1l, Gse1, Sacs, Axin2, Chd3, Gpx2, Rpl34, Ctdsp2, Chchd3,
Plekho1, Ccn2, Rbm41, Anxa7, Ccdc12, Preb, H2ac23, Maf1, Cdc42ep4, Arhgap1, Arl4a, Nelfb, Gm26965, Atp5f1c, Extl2, Tspan4, Hcfc2, Brsk2, Ctsa, Metrnl, Cd2, Mccc2, Mrps10, Mpp4, Ldlr,
Fam3c, Twf1, Arl5b, Atf7, Psmb5, St6galnac4, Rpl22, Meltf, Cc2d1b, Cdk5, Muc13, Tsc22d3, Cep63, Asf1a, Trappc11, Zfp982, Dock6, Foxj3, Sh3rf1, Slc48a1, Chuk, Ankrd13b, Slc38a12, Got2, Fblim1,
Spdya, Acsf2, Nsd3, Cystm1, Aqp8, Gpc5, Slc49a3, Hsp90b1, AW554918, Enkur, Pgr15l, Cda, Wif1, Helz, Fez1, Mtpn, Rufy2, Cnot11, Vapb, Tmem154, Prss33, Tcerg1, Itpka, Cited2, Cpt1c,
Pcdh10, Dnajc16, Obp2b, Insig2, Plekhb2, Gls2, Adat1, Soat2, Cpsf2, Akap8l, Trp53inp2, Phf21a, Bola3, Txndc15, Gp1bb, Snrpd3, Kirrel1, Pold3, Ccdc86, Ppig, Kif19a, Rex1bd, Fdps, U2surp, Nqo1,
Pbx3, Gm3411, Rtn4rl1, Bin2, Edil3, Gdf1, Nedd4l, Ppp1r35, Rpl18a, Crat, Plekha6, Rbm43, Fhl2, Aco2, Gfpt2, Slc35f6, Phf6, Krt10, Pak1ip1, Lap3, Ddost, Dcdc2b, Dnase1l1, Dazap2, Mat2b,
Srsf6, Gpr68, Asb1, Zfp976, Slc66a2, Cyp2d9, Atxn2l, H2bc22, Tmem44, Zfp113, Dnase1l3, Psmb4, Cd81, Eef1a1, C3, Cenpw, Trip10, Zdhhc3, Chrna1, Adamts17, Pomc, Las1l, Cdkl3, Nr2c2ap, Pitpnb,
Dnajc15, Morn2, Pacrgl, Tatdn2, Polr2e, Parpbp, Coro2a, Disp2, Rtn4, Dek, Hmgcr, Cebpzos, Armc9, Med28, Sh3glb1, Scn7a, Dhx29, Zfp85, Rsl1, Plekhh2, Map3k4, A930002H24Rik, Btf3, Zfp420, Kif21a,
Mfsd6, Fn3k, Zcwpw1, Rabac1, Hyal2, Ccin, Thoc7, Gsg1, Lrrc24, Pigq, Ermard, Zfp457, Tmx1, Zfp867, Ccdc146, Sipa1l1, Arhgef26, Fubp1, Gm10801, Tbcc, Rnf216, Arhgap12, Gja4, Memo1, Zfp946,
Insl6, Rusc2, Raf1, Gde1, Tbl2, Bak1, C2cd3, Pik3r3, Rrp12, Grina, Cep83, Wfdc15b, Fbxo42, Atraid, Dcaf8, Zfp746, Fdx1, Naprt, Aamdc, Dnal4, Zbtb8os, Scg5, Samd14, Lactb, Tmem91,
Trim3, Macf1, Sgk1, Synpo, Usp48, Cyp2e1, Phldb1, Neurl1a, Klhdc10, Stat6, Rnf24, Rhbdd3, Timm8a1, Ctu2, Myo6, Klhl2, Suclg1, Bacc1, Smad4, Cic, Ehd3, Rxra, Syngr1, Zcrb1, Pwwp2b,
Ndufb9, Phf12, Gm37240, Slc13a2, Rbl1, Zfp942, Hbp1, Nrm, Gtpbp6, Nuf2, Celf2, Dnajc12, Fam81a, Efl1, Rpgrip1l, Lig3, Slc38a2, Sphk2, Gm10563, Scaf11, Rxylt1, Gsto1, Afap1l2, Pdzk1, Sdf4,
Btbd7, A630076J17Rik, Gstm1, Ypel1, Nsa2, Irf1, Clptm1, Pdcd2l, Or51ah3, Ern1, Spns1, Notch1, Tmem252, Slc25a32, Insm2, Tfeb, Pabir1, Mllt6, Bbs12, Csrp1, Dnmt3a, Cxcl12, Phf10, Eif1b, Unc50,
Stk36, Slc46a3, Arvcf, Lpcat2, Slc6a12, Tmprss4, Gnb1l, Gfus, Tubb4b, Urb1, Bet1, Med19, Tmem150a, Gnptg, Neurl2, Idh2, Slc5a4b, Tcf25, Arhgap30, Cwc27, Galr3, Tmem128, Galm, Dtx3l, Pus7,
Pik3r5, Pak4, Fam149b, Adm, Serpinb6a, Ttll13, Pdpr, Tmem185b, Ica1, Cr1l, Cyp4f14, Oxsm, Slc27a2, Slc66a1, Ddx25, Jsrp1, Ran, Alkbh7, Odad3, Ncoa6, Cipc, Xndc1, Crygn, 2700049A03Rik, Tmem232,
Septin5, Ston2, Arl5a, Lmcd1, Atp2a3, Hmga1, Trabd, Atxn7l2, Tubd1, Zfp882, Btd, Adgrl1, Vps41, Npdc1, Snrpa, Krcc1, Arhgef5, Fbxo45, Chid1, Nfkb2, Isy1, Otoa, Rsrc1, Tpp2, Itgb4,
Alas1, Mvk, Parp4, Vps26c, AU041133, Gata4, Mylpf, Rnps1, Pskh1, Nrg3, Wrnip1, Tstd1, Igf2r, Atad1, Anp32b, Vill, Lsm7, Id1, Arhgap33, Ssr4, Sim2, Ccdc117, Wbp1, Nek7, Inafm2,
Mrps17, Ganab, Efnb2, Ckap2, Ncaph2, Thbd, Abca3, Gm11168, Lyzl4, Zfp945, Pcgf6, Creld1, Spats2l, Smad5, Ugt2b36, Asb11, Cdk9, Foxj2, Cdc42bpb, Podnl1, Zfp518a, Trim46, Zfp949, Ccdc88c, Fancf,
Tcn2, Alg1, Setd6, Bicdl1, Srebf2, Cox7a2, Tpm2, Bfsp1, Yrdc, Naa35, Ccdc97, Arhgap21, Large2, Gaa, Gsta4, Bphl, Cfdp1, Ybx3, Patz1, Gnpat, Sdccag8, Eef2k, Ppp1cc, Coq10b, Med10,
Agxt, Clic4, Sulf1, Fryl, Usp24, Wdr5, Amigo1, Ipo7, Hdlbp, Vps53, Kif9, Chst12, Xiap, Fitm2, Tmem230, Slc25a14, St14, Rpl41, Odr4, Cdca8, Diaph3, Adipor1, Trafd1, Itsn2, Tcf3,
2310061I04Rik, Tmem117, Pcid2, Cdyl, Pfdn4, Map4, Adrb1, Spry1, Lsm4, Polr2d, Sf1, Trip12, Pcca, Fah, Gstp3, Kif5b, Prl2a1, Smurf1, Zhx1, Hspa2, Tk1, Mavs, Ssx2ip, Pcdha8, Herc3,
Sec24a, Pms2, Ythdf1, Gstp1, Gata6, Sqle, Selenoh, Mkrn3, Palb2, Zfp385b, Tstd3, Bnc2, Sbf1, Ly6g2, Cps1, Cyp3a44, Ap3b1, Yipf5, St3gal6, Timm17a, Nup43, Ehmt1, Atp5f1e, Mtss1, Dync1i2,
Aldh1l2, Dlx1, Osgep, Fsip1, Ppp2r2a, Snx17, Sack1e, Man2b1, Ccdc89, Acsm5, Erich2, Khdrbs1, Mpp2, Fhad1, Dimt1, Rrp8, Rnf31, Cmtr1, Ring1, Casc3, Grb2, Uap1l1, Wdr26, Habp2, Evi5,
Mrps35, Taf8, Itga3, Gsta1, Golga5, Tasor2, Cage1, Vps72, S100a3, Nuak2, Cpeb3, Pggt1b, Nsun2, Ubqln4, Ces2h, Nlrc5, Tbc1d8, Ca4, Tm9sf1, Cfi, Pds5b, Il1b, Tomm40, Hmgn2, Kctd21,
Irx2, Armc2, Pacs1, Ttl, Psma3, Zfp646, Ptcd1, Znrd2, Igsf5, Vwf, Afdn, Cerk, Igsf8, Wnt9b, Dcun1d2, Rbm3, Smc4, Eif4a2, Rad50, Taok1, Ggh, Lacc1, Lhx1, Hint3, Cdhr5,
Ifi30, Psmd7, Zfyve9, Gli2, Cog3, Tnfsf13b, Mansc4, Ldaf1, Myh9, Atp5pd, Relb, Gm2a, Tns1, Ccdc85b, E2f5, Syf2, C2cd2l, Rnf121, Zkscan2, Inca1, Rps15a, Rps29, Bche, Ccdc121rt2, Rps8,
Sprr1a, Entrep1, Daam1, Nfs1, Cox10, Rps4x, Jmjd8, 4933430I17Rik, Lefty2, Cnot10, Pum2, Eri3, Hook2, Slc37a1, Rilpl1, S1pr2, Fkbp14, Marchf3, Tmem59, Cat, Oprl1, Zgpat, Ndnf, Ppp3cc, Slx4ip,
Gm3336, Rffl, Sbno2, Fkbp8, Zfp954, Npnt, Fam47e, Dcaf12, Hscb, Eif4e3, Smim45, Drc3, Akap17b, Sde2, Stx17, Zbtb41, Serpine2, Mall, Nup107, Asb13, Osbpl9, Irs2, Mrpl53, Ncoa4, Dpm3,
Tnfaip3, Magi1, Gnai2, Neurl3, Gpn1, Dctn2, Mdn1, Tbrg4, Efnb1, Sel1l, Srsf5, Snap23, Vti1b, Ndor1, Ptges, Unk, Vps18, Oprm1, S100a16, Drosha, Timcc, Atf7ip2, Nudt2, Taok3, Pus10,
Acad9, Zdhhc17, Lrrc9, Ckb, Fhdc1, Kcnab1, Smco4, Agap3, Cip2a, Zc2hc1c, Pitpnc1, Hspa1b, Ftsj1, Phxr4, Usp6nl, Ccdc18, Fbxl9, Stxbp3, Hps4, Ice2, Rgs22, Map6, Josd1, Klf10, Cimip5,
Ybx1, Aldh1a7, Zfp467, Ift81, Hmgcl, Tdrd1, Tnnc1, Pdzd11, Tex12, Ldlrad3, Hltf, Mcm2, Tspan18, Hnrnpl, Lrp11, Tom1l2, Tubg2, Mtnd5, Sass6, Mtnd4l, Rdh10, Cnbp, Grpel1, Luc7l2, Glod4,
Creb3l3, Pex11b, Sqstm1, Tsn, Usp1, Kif20a, Stom, Ociad2, Slc35a5, Gm43302, Wwtr1, Acsl6, Ylpm1, Sfmbt1, Ifngr1, Abca12, Mrps22, Sppl2c, Amotl1, Fam135b, Mplkipl1, Psmg1, Arglu1, Cpa2, Ptrh1,
Ube2d3, Gpx5, Exd1, Col16a1, Creb1, Ptrhd1, Cnpy4, Wdr82, Cd40, Smc5, Pcbp2, Wee1, Zfp943, Gjc2, Prss44, Efna5, Mylip, Arhgap35, Klf3, Golga1, Adcy3, Snx13, Rbm8a, Sypl1, Dnttip1,
Usf2, Spats1, Spry4, Cachd1, Oxnad1, Sh3bgrl2, Sptan1, Zscan21, Ndufa11, Son, Crtc3, Gp6, Fgf9, Jade2, Zfp488, S100pbp, Mpp7, Gml, Cxcl16, Ggt6, Coro1c, Slc25a27, H2-T13, Mrpl3, Angptl4,
Dffb, Pycr3, Fkbp3, Diablo, Ubfd1, Zfp948, Prdm4, Ttc39b, B3gnt8, Mpv17l, Ihh, Dnajc27, Srrm3, Mov10l1, Tmem256, Fbxo32, Nkapl, Rps27l, Ndufs2, Nf2, Atpaf2, Tmem25, Lgals3bp, Myl6, Katnbl1,
Tmprss12, Kifc1, Mycn, Bptf, Lcmt1, Prpf40a, Nkiras2, Jmjd4, Eif3i, Psmd8, Gpr39, Dclre1a, Fam185a, Btg1, St13, Oas1g, Zfp940, Ppm1e, Trim28, Exosc1, Chad, Atp8a1, Dctd, Pigp, Plce1,
Gm28539, Ctr9, Cdk15, Mrpl23, Gm7008, Ears2, Cntrl, Akt1, Mtres1, Suco, Atp2b1, Ache, Ccdc157, Ano9, Mmut, Gin1, Sema4c, Arf1, Gpd1, Hmg20b, Hemk2, Mpp1, Ptprn2, Trim26, Ppm1f,
Rnft1, Gdpd1, Gdap2, Atn1, Hyls1, Fem1a, Ufm1, Vsir, Rpp30, Foxm1, Cry2, Mrpl39, Snx27, Prune2, Entpd1, Scamp5, Ap3s2, Pxmp4, Wipi2, Mapda, Tjp1, Mospd3, Gpi1, Ndufab1, Ift22,
Wnk4, Rtca, Bltp3a, Arhgap40, Lrriq1, Wiz, Epha7, Mark3, Sfmbt2, Leng9, Slc2a6, Tmem198b, Spata33, Ap1s2, Ddit3, Eme1, Nkain1, Gfod2, Soat1, Ciao2a, Ddias, Tex11, Col1a2, Smtnl2, Malrd1,
Klf9, Capn7, Msln, Actg1, Mpzl3, Tlnrd1, Tnfrsf1a, Nek6, Erlin2, Krtap5-3, Esco1, Lsm3, Nme6, 1700102P08Rik, Lgals3, Ndufa8, Uba52, Gpr180, Srsf11, Recql, Cyb561, Nbea, Phf11, Sgo1, Pdzk1ip1,
Pom121l12, Spred2, Ndst1, Sdc1, Ubd, Secisbp2l, Syna, Tesk1, BC024978, Ramacl, Psph, Kbtbd2, Chst8, Kansl3, Hmces, Ubac1, Tgfbr2, Uap1, H2-T24, Pon3, Zfp26, Cops2, Rela, Abhd6, Tbc1d13,
Kmt5c, Pik3cd, Dck, Tdh, Dync2li1, Trim31, Smarcc2, Paox, Dnai7, Slc39a10, Mreg, Ttc1, Prcc, Fiz1, Psmd4, Tzmp1, Pxk, Kiaa1522, Arpc5, Acadsb, Mrpl10, Focad, Cdhr3, Efhd2, Hoxc8,
Sdk2, Pitpna, Lig4, Pag1, Pspc1, Mrm2, Ttc36, Arf3, Ppp2r1b, Psma1, Tlr3, Perp, Tmed3, Piezo2, Kdm3b, Tlcd3a, Tnfsf12, Spast, Spp1, Cfap44, Rusc1, Phtf2, Cav2, A330017A19Rik, Jph4,
Angpt2, Endou, Dhrs9, Fam110a, Arrdc4, Hira, Kdsr, Malsu1, Atp11b, Mettl13, Actc1, Mid1, Clcn1, Brpf1, Prdm10, Grin2a, Cald1, Fgr, Heatr5a, Hectd4, Lamb3, Arhgef19, Mrpl27, Rasd1, Wscd2,
Fbxw2, Fbxo33, Rabggta, Sufu, Psrc1, Tmco6, Ugt2b38, Rad54b, Mon2, Cep20, Spaca4, Cbr1, Tmem160, Got1, Zfp398, Rnf10, Pltp, Hspb8, Arfgef1, Serpinb1b, Fermt1, Ahsa2, Tent5b, Setd5, Bid,
Dusp18, Zng1, Fam171a1, Slc7a11, Loxl3, Acot7, Pm20d2, Oma1, Traf2, Cacna1a, Afg3l1, Zswim3, Hspb1, Ankrd54, Prickle4, Krtap4-16, Nol11, St6galnac2, Zbtb37, Zcchc14, Nrf1, Zfp715, Irx6, Igsf3, Ergic1,
Rasgrp2, Cdx2, Urb2, Marveld1, Cops9, Nle1, Pigg, Itpr1, Slc1a3, Mtmr11, Hsd17b2, Mcfd2, Dbndd2, Pcnx1, A630095N17Rik, Amacr, Birc3, Zfp523, Ak9, Clptm1l, Nsl1, Sumf1, Slc40a1, Cox7c, Srrm2,
Acbd6, Smu1, Atl2, Rgs16, Otud7b, Rsbn1, Tmem63b, Eif3f, Abcb8, Dmbt1, Arpin, Abcb10, Chsy1, Togaram1, Gm28845, Rest, Pcx, Dhx30, Cped1, Tspan14, Tns3, Alcam, Rxrb, Ndufs1, Sh3bgrl3,
Ppfia3, Wdr74, Siglec5, Chmp3, Tbc1d10c, Lifr, Chd9, Castor1, Reep1, Rab9, Cadm1, Ngrn, Cyb5d2, Fancg, Frmd5, Ddx39a, Gm9945, Tshb, Tgfa, Smc2, R3hcc1l, Mettl1, Mgst3, Hfe, Phex,
Tmem45a, Gemin6, Homez, Slc25a26, Map1s, Slit2, Apol7a, Zbtb11, Gfm2, Kif13a, Tmem174, Rilp, Gan, Acvr1, Mast3, Ghr, Fer, Airim, Zfp809, Saraf, Ttc38, Cnot7, Bcorl1, Itln1, Clcn7,
Erich4, Ptprk, Dusp1, Atg3, Tnfrsf14, Pex13, Yif1b, Txlna, Mid2, Eif2ak3, Il17d, Zfp618, Dedd2, Pygb, Mpst, Champ1, Pon2, Col4a5, Ap4b1, Naa60, Ubald2, Supv3l1, Cep72, Thrb, Fis1,
Bms1, Sema4b, Tm2d3, Gfod1, Dipk1a, Zyg11b, Tor1aip1, Clns1a, Nfx1, Ttpal, Acbd5, Inhca, Dhdh, H1f1, Cdc14b, Spata20, Mipol1, Sec22b, Tceanc, Ipo13, Pnkd, Nod2, B4galnt2, Ca11, Pgk1,
Rnf213, Pabpc1, C2cd4b, Pccb, Fgd2, Creg1, Wbp4, Ube2a, Ninj1, Grin2b, Calr3, Nefm, Ptpro, Zfp382, Mrps18c, Lamtor3, Spata2, Noto, Elapor2, Cdc40, Gabarap, Cmip, F2r, Ssmem1, Cnga1,
Furin, Ube3a, Gpr155, Khnyn, Akap13, Rmi2, Adprm, Ube4a, Specc1, Vps13d, Slc13a3, Akp3, Tprkb, Adam15, Ggnbp1, Zfp944, Ttc21a, Oser1, Slc25a39, Foxj1, Gbp2, Apool, Sccpdh, Fem1c, Rnd1,
Rhog, Gart, Flcn, Arid3a, Zkscan5, Ropn1l, Ubxn2b, Lonp1, Hspa4, Urod, Mtr, Dnajc25, Sv2a, Zfp365, Yod1, Zfp647, Nxt1, Kctd14, Otub2, Slc25a34, Tsen54, Lrriq3, Zfp536, Lrrc42, Grpel2,
Gls, Slc25a17, A430033K04Rik, Rbmxl2, Dpcd, Med29, Trappc6b, Rabggtb, Ap5m1, Shmt1, Plrg1, Smyd3, Ptger1, Pramel51, Abca1, Peli1, Cxcl10, Ly6d, Tacc3, Pdxdc1, St3gal4, Dclre1c, Gm9949, Dclk1, Vezt,
Rubcn, Cetn3, Adgrb2, Dlg3, Liph, Shb, Slc25a35, Gnat2, Myrf, Id4, Olfml3, Mroh7, Saxo6, Parg, Rc3h2, Rev3l, Slc2a5, Asxl1, Lrif1, 1700010I14Rik, Slc7a6os, Gsg1l, Doc2g, Daglb, Cbx4,
Septin3, 1810010H24Rik, Nudcd1, Tsc2, Cdc42ep1, Myo5a, Arhgef11, Tut7, Or4z4, Tmem67, Hells, Trim32, Ndufaf8, Macrod2, Clpp, Ywhae, Cdc37l1, Lmna, Taf6, Taf12, Gnl2, Robo3, Cd164, Gli1, Fbl,
Klhl32, Grip1, Zfp672, Zfp952, Cox14, Cyp26a1, Tti2, Snai2, N4bp1, Ppp1r21, Prdx1, Hddc2, Ttk, Cdnf, Dpy19l4, Galnt4, Zfp62, Anapc4, Dhx40, Rps6kb2, Gm20662, Fam168a, Spmip6, Adgrg2, Smarcd1,
Mpc1, Folh1, Tob1, Abi1, Cdc25b, Flvcr1, Dgcr6, Syt8, Atg4a, Ndufb6, Wdr33, Trpm6, Zbtb45, Jade3, Myo9a, Ces2a, Manea, Degs1l, Tnnt1, Zmynd19, Syngr4, Atp9b, Or5m10, Hecw2, Trmt112,
Tatdn3, Shisa9, Lnpep, Pard6a, Plekha1, Tex264, Ctbp2, Zfp639, Rhcg, Abcf3, Anapc15, Tm9sf4, H2az2, Nudt17, Slc60a2a, Pfdn1, Stag2, Blmh, Rasl11b, Rnf43, Arl4c, Pank1, Qng1, Mpc2, A730061H03Rik,
Spata17, Ttc13, Bcl2l11, Oga, Mrpl58, Aspa, Nphp4, Tpi1, Pex5, Qtrt2, Kidins220, Rnf34, Cenpi, Tmem33, Cops8, Uba2, Dand5, Aplp1, Glce, Nfe2l1, Rbl2, Sephs2, Iqgap1, Sirpa, Dmap1,
Plb1, Rnf157, Coq8a, Zbtb1, Vwa7, Cdc25a, Nlrc3, Jak3, Prkca, Zmym4, Fndc3a, Mlec, Iqcb1, Kbtbd12, Ppfibp1, Gata5, Bahd1, Pip4k2a, Washc1, Cul4a, Tmem125, Prorsd1, Cpt2, Phka1, Chn1,
Kti12, Bst2, Dux, Stk11ip, Hoxa7, Tmem39a, Ces1b, Pepd, Stk4, Pkn2, Sod1, Add3, Fbxo22, Pcolce, Gnao1, Il17re, Abcc4, Yaf2, Mucl3, Ubxn11, Mycbpap, Zfyve1, Sigirr, Apoc3, Sox13,
Tex2, Hnrnpm, Unc79, Haus6, Maged1, Slc27a1, Cog8, Epg5, Mrpl49, Krt8, Cdc42se1, Rit1, Thap1, Cacna1i, Itga5, Lrrk2, Rgs7, Tmem191, Pmm2, Mcoln2, Parp16, Gm27021, Sit1, Cfap299, Cd34,
Mlf2, Glipr2, Wsb1, Acot8, Tnfsf13, Rin3, Utp3, Pigs, B3gnt7, Zcchc9, Serpine3, Spidr, Dnm1, Tcf12, Tsg101, Pwp1, H2ac12, Rasa2, Baiap2l1, Sgf29, Sun1, Hes1, Tpr, Adat2, Adprhl1,
Ipo8, Necab3, Mfsd12, Ddx51, Apol9a, Sugt1, Pcbd1, Bloc1s4, Mmachc, Bicra, Ppid, Itga2b, Arid3b, Rps15, Trib3, Mtrr, Acvr2a, Il17rc, Cytip, Dnal1, Cyp4v3, Rbm11, Hypk, Eif4a1, Mafg,
Slitrk3, Ccdc25, Filip1l, Gmpr2, Zfp334, Lynx1, Gata3os, Castor2, Rpl9, Krit1, Ankdd1b, Proser1, Tpx2, Spata6, Adprs, Senp1, Apoa1, Rbfa, Grep1, En2, Muc2, Serpinf2, Tcirg1, Il6ra, Nol9,
Igbp1, Tnfrsf23, Smtn, Mppe1, Ogfod3, Msl3l2, Mettl21a, Tuba8, Ift25, Cnnm3, Cxcl11, Cdip1, 9130230L23Rik, Gm11733, Intu, Slc38a8, Chchd7, Ap4e1, Nfil3, Col5a1, Cebpg, Eef1d, Tmub2, Atp9a, H2-Q2,
Frmd4a, Ptk2b, Clca3a1, Mars2, Xrcc2, Aqp1, Zfp1007, Ocel1, Dsc2, Mal, Ier5l, B4galt6, Mapkapk5, Hal, Ell3, Cplane2, Kifap3, Arl6ip1, Lekr1, Abtb2, Mbl2, Phc2, Atp8b1, Cog5, Hacl1,
Ferry3, Zfp706, Twist1, Scn5a, Zbtb42, Smdt1, Msantd2, Mbd5, Snx5, Arhgef18, Bbc3, Cep131, Rnasek, Zfp622, Pcbp4, Klhl18, Myl6b, Prep, Park7, Osbpl3, Itsn1, Epn3, Tbx6, C2cd4c, Spcs2,
Sipa1l3, Zglp1, Gen1, Os9, Spx, Tbl1x, Nwd2, Stxbp2, Mycbp, Pnma3, Ap4m1, Hspa9, Selenop, Trub2, Zfp438, Hsf1, Ankrd34b, Nme2, Trim5, Ugt2b35, Oscp1, Neil1, Slc30a5, Wee2, Pex14,
Acaa2, Atg2a, Grb7, Syt7, Lurap1, Uba6, Lhfpl7, Gstt2, Pnpla1, Tspan1, Slc9a3, Arih1, Cd302, Uty, Proser3, Tmem51, Nars2, Usp18, Pacsin3, Gnb2, Mrps25, Pafah1b2, Ostc, Mcat, Piga,
Cnih1, Jun, Tmem209, Exph5, Zfp189, Dnph1, Sntb1, Paqr4, Polq, Exosc7, Myh10, Arhgef3, Fbxo6, Pcyt2, Zfand2b, Lhfpl5, Dnajb9, Exoc6b, Ahrr, Fam131c, Ror1, Sema3b, Snrnp27, Zbtb34, Tram2,
Tubb2a, Fut4, Samtor, Washc4, Rgs19, Fam229b, Eif2b2, Nek2, Camk2g, Cuedc1, Stmn1, Zfp169, Ccdc191, Hnf4a, Emp2, Hmcn2, Dnajb12, Zfc3h1, Polr2a, Cfap20, Cenpt, Lca5l, Tsacc, Atl1, Glo1,
Cdh17, Depdc7, Ces2e, Dnai4, Sgms2, Otud4, Npsr1, Ap3s1, Rcbtb2, Taf1b, Cdh12, Prrc1, Nudt3, Wdr1, Abcf2, Ddx60, Klf2, Ift38, Grk5, Slc30a2, Kptn, Cyp2t4, Map3k10, Specc1l, Atad3a,
Ptpn6, Gphr, Commd1, Hnrnpab, Fsd1l, Efr3a, Syce1, Pla2g4f, Nol7, Efr3b, Chst4, Tmem271rt, Slc44a2, Cdadc1, Trrap, Hspa5, Dnm3, Noxo1, Elp3, Cyp3a25, Rnf217, Rere, Zc3h10, Rnf169, Muc1,
Mrps26, Nup50, Apobec1, Csdc2, Lancl2, Dmd, Pld1, Ccnh, Mrps33, Mroh3, Gm9961, Trpd52l3, Fan1, Chmp2a, Tecr, Coq5, Parp9, Rad51, Dhrs11, Ston1, Fam111a, Pbdc1, Prss30, Clec10a, Zpbp2,
Csrp2, Mterf4, Polr3c, Phf20l1, Tanc1, Ttc16, Dhrs7, Fmo4, Ankrd2, Dyrk3, Tmem60, Wbp2, Nae1, Tns2, Eif2s1, Nsmf, Adamtsl2, Ndufs7, Pole4, Axin1, Mocs1, Rpl35, Mul1, Ndufb8, Ifi27l2b,
Noct, C1rb, Sema3a, Rcor1, Cntn1, Mdk, Pebp1, Elac2, Aldh2, Zfp473, Cyp3a13, Plscr1l1, Ubxn8, Zfp280c, Babam1, Tm7sf2, Hps6, Penk, Dcakd, Npat, Coq9, Gon7, Zfp956, Lyrm7, Dnmt3b,
Cd2ap, Cpeb2, Rabl3, Tulp2, Coa8, Usp42, Hbs1l, Vat1, Fosb, Lbhd1, Zfp595, Gsdme, Zfp644, Terf2, Gsap, Cnot3, Rimklb, Svbp, Rpl39, Pcsk6, Abcb7, Polg2, Or2t49, Cfap298, Ttc5,
Clcf1, Atp6v0a2, Bbs9, B3galnt1, Orai3, Nanp, Nelfcd, Dlx4, Khdrbs3, Stt3a, Thap12, Ak2, Ccni, Dnai3, Ccs, Nfkbid, Ppp1ca, Coxfa4, Patj, Blm, Tfe3, Paqr7, Tgfbrap1, Capza2, Tmed5,
Rab13, Nsmce2, Ndc80, Rnf4, Zbed6, Carf, Ciz1, Bmpr1b, Dbf4, Tmem87a, Brms1l, Slc16a10, Xpo6, Procr, Vamp3, Tmem205, Ppil1, Slc6a7, Cd9, Dock1, Ckap2l, Iffo1, Trhde, Fndc9, Kcnq1,
Cep89, Gxylt2, Ndufaf5, Lypla2, Ccdc106, Traj15, Ranbp9, Pdcd6ip, Vangl2, Gltp, Svil, Nab2, Sypl2, Mical2, Krtap5-2, Lrp2, Herc2, Mitd1, Pura, Pla2g4b, Myo7b, Dnajc2, Noc2l, Eef1akmt1, Lrwd1,
Kat6b, Ankrd33b, Edc4, Tab2, Clca1, 2310009B15Rik, Sec61a2, Tmt1b, Tln1, Mbnl1, Chi3l1, H2-Q1, Camk2b, Gripap1, Brf1, Cdk19, Fbxo43, Pcbd2, Gmeb2, Tert, Mgat5, Whrn, Dctn1, Ncoa7, Sack1a,
Exoc8, Map1lc3b, Ninj2, Lman2l, Swt1, Nnt, Irf9, Vps50, Ghdc, Dusp10, Gopc, Fam221a, Rdh13, Atg9a, Gipc1, Sdc4, Six5, Top3b, Tab1, Sardh, Slc35b2, Kcnu1, Hspa8, Tmem151a, Cldn7,
Cd109, Nek9, Col27a1, Eif3a, Cyp2c55, Prr13, Acsl1, Ppp1r18, Paqr3, Slc46a1, Ccdc14, Tenm2, Snx6, Rps13, P2rx7, Dlg1, Gemin5, Mcub, Commd1b, Dnlz, Icmt, Supt20, Gtsf1, Parp14, Tmx4,
Herc4, Igf1r, Pde4dip, Sec16a, Vps8, Rdh9, Abca17, Iftap, Agxt2, Ube2t, Bach1, Cfap157, Kcnk5, Tbc1d23, Apeh, Ndrg4, Inpp5b, Otc, Gprc5a, Nup85, Duox2, Sdr9c7, Rigi, Atg16l2, Sdr42e1,
Nmnat1, Fam199x, Esp24, Irf2bpl, Hspa4l, Fbxo7, Itgb6, Dmxl1, Sim1, Sult6b2, Il17rb, Uqcc1, Cln5, Slc35a4, Midn, Nme9, Sgms1, Tnfaip8l1, Matcap1, 9430015G10Rik, Zzef1, Mccc1, Fbxo4, Scrn2, Adss2,
Stip1, Gsta3, Sgo2, Zbtb6, Anxa6, Lpin1, Cavin3, Taf1a, Znrf1, Ier3, Srsf9, Osbpl2, Ric8a, Zfp36, Slc16a6, Vangl1, Ppm1g, Ttll3, Krtcap3, Tm4sf5, Spryd7, Lclat1, Kiaa0895, Slc5a4a, Nudt1,
Medag, Tssc4, Hsd3b3, Lin54, Ints12, Ap1ar, Prr18, Itga2, Ppargc1a, Nip7, Or8b39, Cstf2t, Nsfl1c, Utp14a, Hs3st5, Ppp6r1, Atxn3, Sbds, Prepl, Gmps, Mcrip2, Rnf19a, Noc4l, Mpg, Rassf7,
H2ac15, Papolg, Mpl, Ino80e, Zfp771, Spink1, Cyth1, Zfp553, Ap2s1, Dhx38, Atg7, Pyroxd2, Gpat3, Brdt, Rpl24, Tradd, Zfp239, Cbarp, Gtf2h4, Pdp1, Ufsp2, Tmprss5, Kcp, Gpr132, Gm49486,
Rsph1, Lrrc18, Mastl, Sec14l2, Egln1, Fgd3, Dtnb, Hrob, Timm22, Slc5a9, Skil, Cbx7, Efcab7, Zkscan3, C1qtnf6, Tyw1, Uimc1, Atp13a2, Plin2, Capns2, Pou5f1, Spty2d1, Fmc1, Cox6b1, Yars2,
Acp3, Tmem107, Hnrnpr, Zfp959, Cngb1, Gpr143, Ppp2r1a, Ilrun, Espn, Fam89b, Rfc5, Dpy19l1, Nt5el, Col6a2, Taco1, Egfl7, Tgds, Slc7a8, Trmt5, Fn1, Hyi, Nacad, Rbm34, Nsun6, Tex53,
Med24, Epb41l4b, Or9k2, Pmaip1, Tnfrsf13c, Crls1, Pdlim7, Smpdl3a, Trmt44, Adgrl3, Aifm1, Parp3, Stk33, Rell1, Erich1, Crybg1, Pigl, Mgmt, Rassf2, Sec13, Msrb1, Cpxm2, 2410002F23Rik, Tmem171, Smbd1,
Coprs, Ccdc61, Pbx1, Tmed1, Sntg1, Fas, Tor1b, Sfpq, Ly6g6d, Tspan13, Tap2, Serinc5, Ece2, Ppp1r14d, Iscu, Vcf2, Phf20, Plod3, Pik3c2a, Isca1, Chrac1, Phyh, Prr5l, Dlat, Myo7a,
Snn, Ccdc66, Arnt, Pdpn, Hook1, Lgals7, Mapk8, Fbxo5, Bcl7b, Fbxl8, Sptlc1, Lpp, Lonrf1, Parva, Ly6k, Unc13a, Nrip3, Ash2l, Itprip, Ceacam18, Ankrd27, Tex35, Traj3, Traf3ip2, Baz1b,
Pigv, Slc25a24, Stx1b, Gm28036, Micos13, Gab1, Tpcn1, Acnat1, Stt3b, Hmx2, Scai, Serpinb5, Abcb4, Ly6g5b, Ugt1a1, Shprh, Prkdc, Adss1, Zbtb7a, Bpgm, Erbb3, Pstpip2, Lins1, Nsun4, Noxa1,
Acvr2b, Tmem163, Gmds, Btc, Ttc28, Ap1s1, Itpkb, Rnf185, Lcp1, Get4, Cx3cl1, Gamt, Ssr2, Gpatch2, Cys1, Prok1, Dap, Slc51b, Myo1h, Lnx1, Rab2a, Dbi, Gm10198, Utrn, Mrpl19,
Slc7a6, Mre11a, Gas1, Gsx1, Pex6, Stx12, Mthfr, Duoxa1, Akap11, Capn15, Cenpo, Pim3, Cbl, Dhx32, Ceacam20, Hdac5, Trdmt1, Sf3b1, Dram1, Tyw3, Dusp5, Zfp668, Acp5, Gm20521, Ubr5,
Dus1l, Greb1, Mme, Ddx6, Ywhaq, Kncn, Abca5, Cxcr4, Zfp623, Shox2, Wdr44, Bmpr1a, Pdxk, Phlda2, Cldn12, Zfp619, Fignl1, Bbof1, Vps45, Pecr, Siah1a, Gprasp1, Mis18bp1, Ddx41, Cobll1,
Fam53a, Slc37a3, Ebna1bp2, Ulk2, Senp2, Ube2d2a, C730034F03Rik, Mrpl54, Tmsb10, Ncor2, Or6d12, Acp6, Stac2, Clec16a, Cdk12, Dpp3, P2rx2, Haus8, Lta, Upp1, Kat8, Oas3, Pgap4, Msto1, Spata6l,
Dok1, Fam222b, Ksr1, Ahnak2, Dph7, Fbxw5, Chmp7, Nhlrc1, H2bc14, Sanbr, Arap1, Casr, Yap1, Dio1, Atg2b, Erg28, Mymx, Mrpl11, Zdhhc24, Enah, Fgf18, Nrdc, Duxf4, Pdzrn3, Luzp1,
Pin4, Hipk3, Ydjc, Mpzl2, Smarcb1, Defb42, 6330409D20Rik, Gjc1, Araf, Aox1, Gkn1, Mrgbp, Lrrc73, Psd4, Ddx59, Gdf11, Ppp2ca, Cdkn2d, Cxcl2, Ccdc162, Dctpp1, Rbis, Vgll2, Polr2k, Gtf2a1,
Tada2a, Zik1, Kazald1, Ttc7, Prrc2b, Impdh2, H1f2, Paf1, Strn4, Ranbp6, Rab37, Cpne3, Zdhhc5, Bclaf3, Bltp3b, Vps13b, Lrig1, Adgre5, Plekhd1, Rbfox2, Naa30, Timm29, Mical3, Rfx1, Ywhah,
Pde9a, Galnt18, Pdcd2, Gal3st1, Dtl, Rpl35a, Gal3st2c, Hspg2, Ttll4, Tcte2, Atp1b1, Tmem186, Plekha4, Tpm4, Pde4a, Kcnq4, Zfp61, Naxd, Arv1, Ivd, Rbbp5, Uqcc4, Acsl4, Ttf2, Pelp1,
Atxn1l, Hoxa10, Yipf1, Hap1, Ankrd26, Gramd1a, Carmil3, Ntaq1, Mrpl55, Pcdhac2, Bend5, Ift70b, Isl2, Zfp41, Wdr90, Il2rb, Sfxn1, Prrt1, Tank, Mettl5, Morn1, Chd8, Trappc2l, Vasp, Aaas,
Cndp2, Poc1a, Cse1l, Lsm12, Hoxa11, Spem1, Cdk5r1, Pcnx3, Or4f14b, Slc4a11, Ccnc, Zfp984, Snorc, Pdia3, Cyb5r1, Nfkbie, Cnksr1, Amotl2, Mtx2, Mrps16, Zfp39, Hopx, Iqcc, Sobp, Rnase12,
Gm6569, Slc4a8, Prkcz, Cdv3, Slc12a7, Idnk, Fbp1, Zfr, Mettl17, Rnf144b, Trim8, Gm5468, Alkbh5, Slc33a1, Ecscr, Erich6b, Slc25a43, Rab8a, Slx9, Degs1, Amot, Nrep, Ndfip1, Exoc7, Gm4922,
Ckmt1, Oaf, Zfp592, 1700028K03Rik, Slc4a7, Crtc2, Qsox1, Mlana, Zfat, Coro6, Ablim3, Arfgap3, Derl2, Lhfpl2, Zfp652, Spcs1, Eif2s3y, Spmip8, Gabpb1, Zfp36l1, Slc12a4, Gucy2c, Tkt, Gm17324, Card10,
Wsb2, Usp45, Ribc1, Spin4, Slc27a3, Carm1, Vldlr, Gm13283, Slitrk2, Ric1, Gm11627, Zfp60, Glyat, Mrpl37, Dusp13, Senp8, Mmp28, Cmpk2, Ctsb, Dhx36, Clca4b, 9230112D13Rik, Rnh1, Tax1bp1, Brd8dc,
Tm2d1, Aen, Slc22a4, Pappa2, Gbp7, 2310057M21Rik, Cstf2, Igfbp5, Ext1, Runx1t1, Gm21981, Wdr25, Fgf16, Ddx19b, Foxc1, Ifi35, Hsd17b8, Rpia, Flacc1, Bmp8b, Wfs1, Usp27x, Rab11fip4, Rtkn, Ecm1,
Nfe2l3, Taf15, Faah, Brme1, Haus1, Fmr1, Ccdc150, Nrde2, Fars2, Zfp850, Fer1l4, Gnptab, Def6, Rsbn1l, Ncoa1, Ube3c, Cops3, Commd7, Myo1c, Agap1, Npm3, Tmem223, Tbc1d19, Zmynd10, Rab3gap1,
Fer1l6, Sir2l1, Nudt5, Tcof1, Srbd1, Sowaha, Zfp770, Rexo1, Grk6, Foxred1, Rhebl1, Slu7, Ptbp1, Il13ra1, Stx5a, Zfp526, Prss47, Zyx, Krt18, Sbsn, Stox2, Pgam5, H2ac11, Timm17b, Rmdn3,
Lrrc74b, Klhl36, Ntan1, Mad2l1, Hsd17b14, Scmh1, Ints4, Klhl10, Thoc2l, Tspan9, Flot1, Zbtb25, Aldh1l1, Supt5, Dmxl2, Syt12, Mtnd3, Nek5, Gapvd1, Coil, Gle1, Tmem19, Gar1, Pstk, Bax
